Gene group: Aminoacyl-trna editing hydrolases (ATRNAEH)
Species: Drosophila melanogaster
Database: FlyBase gene groups
Identifier: FBgg0001373
Parent terms: subgroup of Carboxylic ester hydrolases (CEBH)

Members (12):
AlaRS AlaRS-m beta-PheRS CG10802 Dtd IleRS IleRS-m LeuRS LeuRS-m ThrRS ValRS ValRS-m
